Viral_Schaefer04_56genes
Homo sapiens, GeneSigDB

Table 4 Comparison of GeneChip data from this study to expression profiling by Khan et al. (29) for neuroblastoma and Ewing?s tumors; List of 56 genes found suitable for tumor classification (Gene Class) by Khan et al. (29) for which also reliable data were generated in the study presented here *CRE  cyclic AMP responsive element; CCSST  clear cell sarcoma of soft tissue; n.a.  not analyzed; BL  Burkitt lymphoma; EWS  Ewing?s sarcoma; NB  neuroblastoma; RMS  rhabdomyosarcoma.

Tissue: Viral
Study organism: Human
Platform: affy_HG-U95Av2
Source paper: PMID 15150091, Table41

Genes (56):
- GATA2 (GATA binding protein 2)
- TNFAIP6 (TNF alpha induced protein 6)
- IGF2 (insulin like growth factor 2)
- TLE2 (TLE family member 2, transcriptional corepressor)
- TIMP3 (TIMP metallopeptidase inhibitor 3)
- DPYSL4 (dihydropyrimidinase like 4)
- HSPB2 (heat shock protein family B (small) member 2)
- TP53I3 (tumor protein p53 inducible protein 3)
- COL3A1 (collagen type III alpha 1 chain)
- SELENBP1 (selenium binding protein 1)
- GATM (glycine amidinotransferase)
- GAP43 (growth associated protein 43)
- FHL1 (four and a half LIM domains 1)
- IL4R (interleukin 4 receptor)
- DAPK1 (death associated protein kinase 1)
- NFIB (nuclear factor I B)
- GYG2 (glycogenin 2)
- MYC (MYC proto-oncogene, bHLH transcription factor)
- MME (membrane metalloendopeptidase)
- LGALS3BP (galectin 3 binding protein)
- PFN2 (profilin 2)
- HLA-DPB1 (major histocompatibility complex, class II, DP beta 1)
- ELF1 (E74 like ETS transcription factor 1)
- APP (amyloid beta precursor protein)
- CTNNA1 (catenin alpha 1)
- DPYSL2 (dihydropyrimidinase like 2)
- MT1X (metallothionein 1X)
- TNNT1 (troponin T1, slow skeletal type)
- APLP1 (amyloid beta precursor like protein 1)
- MAP1B (microtubule associated protein 1B)
- PIM2 (Pim-2 proto-oncogene, serine/threonine kinase)
- TUBB4A (tubulin beta 4A class IVa)
- CDH2 (cadherin 2)
- FCGRT (Fc gamma receptor and transporter)
- GAS1 (growth arrest specific 1)
- IGFBP5 (insulin like growth factor binding protein 5)
- NME1 (NME/NM23 nucleoside diphosphate kinase 1)
- IGFBP2 (insulin like growth factor binding protein 2)
- ITGA7 (integrin subunit alpha 7)
- MN1 (MN1 proto-oncogene, transcriptional regulator)
- MLLT11 (MLLT11 transcription factor 7 cofactor)
- CRMP1 (collapsin response mediator protein 1)
- CRYAB (crystallin alpha B)
- CD99 (CD99 molecule (Xg blood group))
- PRKAR2B (protein kinase cAMP-dependent type II regulatory subunit beta)
- SFRP1 (secreted frizzled related protein 1)
- IFI16 (interferon gamma inducible protein 16)
- ANXA1 (annexin A1)
- CAV1 (caveolin 1)
- CCND1 (cyclin D1)
- PTPN13 (protein tyrosine phosphatase non-receptor type 13)
- KDSR (3-ketodihydrosphingosine reductase)
- ACTA2 (actin alpha 2, smooth muscle)
- GSTA4 (glutathione S-transferase alpha 4)
- PTPRF (protein tyrosine phosphatase receptor type F)
- CKB (creatine kinase B)
